Transcription factor: PAX5 (paired box 5)
Species: Homo sapiens
Database: ChEA3, ARCHS4 co-expression library
Content: the 300 genes whose expression follows the factor's most closely across public RNA-seq samples

Co-expressed genes (300):
CD19, CD79A, BLK, CD22, BCL2, FCRLA, IRAG2, FCER2, CIITA, PAN3, MS4A1, WDFY4, IKZF2, FAM53B, CD79B, FCRL1, CLEC17A, TNFRSF13C, NIBAN3, IGHM, BMF, PPP1R16B, FLT3, HLA-DOA, CD37,
TNFRSF13B, P2RX5, ANKRD33B, TFEB, RUBCNL, PTK2B, DGKD, FCMR, MKNK2, FNBP1, CARD11, AICDA, ZBTB32, RCSD1, CARMIL2, IL4R, FCRL5, HVCN1, RFTN1, HLA-DOB, TCF3, UBASH3B, ICOSLG, CDK14, FCRL2,
TCL1A, IL21R, CLECL1, CSK, LY75, BTK, PTPN6, SPIB, KLF13, TBC1D27P, POU2AF1, TBC1D14, SEMA7A, CR2, UHRF1, DTX1, MAP4K1, CD72, SWAP70, PLEKHA2, PIK3R6, SYK, FCRL3, HLA-DQA1, IRF4,
MOB3A, CCDC69, BLNK, ZCCHC7, GRAPL, TMEM131L, BANK1, RUNX1, MBNL1, DOCK2, ARID1B, HMX3, GGA2, TNFRSF8, PSD4, CD180, HLA-DMB, VPREB3, PIK3AP1, RALGPS2, BCL7A, MEF2C, SPN, ZHX2, GPR15,
ZNF318, CENPUP2, GRK2, ARID1A, CYTH1, CD80, HLA-DQB1, STAT6, MEF2B, LAPTM5, MEF2D, LCP1, SYNE3, ATP2A3, RAPGEF1, GPR55, EBF1, CD74, EDEM1, SP140, NUP210, AKNA, P2RY8, PRKCE, SASH3,
DENND3, LAT2, MYO1G, CD40, SF1, CCDC88B, ZC3H12C, UHRF2, JADE2, ATF5, KLHL14, INPP5D, TTC7A, PIK3CD, BACH2, POU2F2, PRDM2, CXCR5, PIK3C2B, CD70, TMC6, EBI3, HIC1, RBM38, ARHGAP17,
H1-3, CCDC88C, CD48, E2F2, DOK3, IRF5, CNR2, IRF8, N4BP3, KDM2A, TIFA, TLR10, KDM2B, MAP3K14, MBD2, MED13L, RIC1, ANKRD30BL, NAPSB, TYK2, MTA2, TRAF4, QSOX2, ARHGAP30, SCIMP,
IKZF1, TRAF3, SYVN1, UBTF, CORO1A, RFX5, BTLA, NCKAP1L, TAPT1, CYB561A3, MCOLN2, ST6GAL1, RASGRP2, FGD2, MYO9B, SLAMF1, LYN, FAM111B, STAP1, KLLN, P2RY10, TLR9, HLA-DRB1, NFKB2, PPP1R9B,
TRAF1, NRROS, IKZF3, NFKBIE, TNFRSF17, WIPF1, ENTPD1, SEPTIN6, FAM107B, UBE2J1, PRKD2, SNX25, TBC1D1, STK10, HLA-DRA, LILRB1, DOCK8, H3C3, BRD2, ETS1, CDKN1B, NUP153, PRKCB, CBFA2T3, GRAP,
PPTC7, MICAL1, ZMIZ2, TRIM38, ZNF107, TMC8, HLA-DPA1, SEL1L3, LIMD2, SNX29, ARHGAP45, KIAA0040, PRAMENP, ASXL1, MGAT5, KLHL6, HLA-DPB1, NIN, CXCR4, PNOC, IFNLR1, LEF1, KDM4B, E2F8, ACAP1,
PPP1R18, FUS, PPAN-P2RY11, ARHGEF1, RASGRP3, HLA-DMA, HCLS1, ELL3, SLC25A47P1, STIM2, LENG8, HASPIN, EP300, TNFSF9, SEPTIN9, PPP6R1, RBM15, CLASRP, PARP15, FCGR2B, MCM5, ALOX5, SIPA1, KATNBL1P1, BCL2L11,
CPNE5, ZNF646, CYFIP2, ANGPTL6, MAP3K1, MZB1, PLEKHA3, BIRC3, AFF3, CACNA2D4, GCSAM, TNFRSF14, GEN1, TET3, ANXA6, MALT1, NOP53, PLEKHO1, DENND1C, ARHGAP4, DENND4B, SERPINA9, RABEP2, PACS1, H3C11
